Organism: Homo sapiens
Source: ChEA3 tissue library, colon
Content: genes co-expressed with the factor in samples of this tissue

Co-expressed genes (300):
MSANTD3-TMEFF1 NUAK1 MYH10 KIF3C WASF1 TSPAN18 TMEFF1 VAT1 SELENON SCRN1 ADAMTS7 MAP4K4 WASF3 USP13 TUBB CNTNAP1 TEAD2 DBN1 RDX VIM ZC3H7B PHC1P1 PDGFB NINL TCF7L1
MAP2 CDK2AP1 PLBD2 NR2F1 GRB10 MAP4 SOX12 GNA12 DIPK1B BICD1 CACHD1 ZMYM3 RAI14 SRGAP2D PODXL TUBB6 ASAP1 MYLK2 HOMER3 TTYH3 UBAP2L FAM219A LDLRAD3 NT5DC2 HIP1
THSD1 MARK4 PXDN FKBP10 ANKRD13B PLXND1 NES MYCT1 MAPK11 ROBO4 CAMSAP2 RUSC2 CAV1 ELAPOR2 SH3GL1 TMEM132A TNFAIP1 MSANTD3 GPRC5B BCAT1 CRIM1 SAMD14 CNN3 GALNT18 AC009336.19
RPS6KA2 MAP7D3 PLOD1 RP11-1012A1.7 SMARCD1 IPO9 BMP6 CDK2AP2P2 SLC30A3 KIF17 HECW2 TM4SF18 MAMLD1 PLS3 RTL8B RPL13AP5 TRPV4 C8orf58 ESM1 CDH5 PKIA WIZ EXTL3 FBXL7 SLC41A1
NACAD CYB5R3 PEAR1 SEC14L1 DLG4 PDPN CHST14 MEX3A NDRG4 PALM AC004837.3 ENG ECSCR CCDC74A ERG ZNF521 RIPOR1 FGFR1 FAM234B PTMS SEPTIN5 EFEMP1 MID2 MTSS2 EHD2
ANKRD1 HHIP NXN QKI LDOC1 CTC-360G5.8 CCDC74B PCDHGA11 PIEZO2 MAPK12 CCDC188 MTCL2 L3MBTL3 FJX1 HYAL2 NYAP1 CNTNAP3P2 MLLT1 RTL5 QRFPR TPGS2 CERS1 GNG11 THBS1 AC108463.2
ZNF512B SHISA4 FGD1 PRCP SDC3 TENM3 ABLIM3 AC073621.2 PGBD1 RAI1 GPX8 COL4A1 MRPL50P2 NRN1 P4HA3 FMNL2 ERCC2 SHROOM4 KLHL4 DOCK9 ELK3 SH3PXD2B CHST10 TIE1 GLRB
CAV2 ZNF697 SPINDOC ZNF532 CD99L2 MEX3B GIT1 ARHGAP23 NLGN2 RP11-435F17.3 CLCN4 COL4A2 SHC1 TBX1 TNFSF18 CTIF SV2A FEZ1 SUFU ANXA5 CEP170 ANGPT2 PRRC2A LAMB2 MGAT5B
N4BP3 SLC12A4 PSG8 PRAF2 RAB11FIP5 RP11-599J14.2 YEATS2 PVR MSN FAM171A2 AFAP1L1 DCHS1 ARMCX2 PCBP4 WWC2 RBFOX2 HNRNPUP1 MEGF8 MRGPRX4 HMGN2P3 CASP12 ACTR1A GATA2 WWTR1 ITGA5
FGD5 PCDH12 PEA15 NCKAP5L LLGL1 CDH13 HTR1B MAGED1 SLC35B4 ANKRD50 NID1 LL0XNC01-240C2.1 NUMBL HSPG2 MLLT11 DIPK2B COL13A1 HOXD4 FLT4 INSYN2B MAGED4 TBX18 GJA1 STX2 FTH1P15
RP11-73M18.2 PALM2AKAP2 SLC9B2 CSNK1E ARHGAP31 PDE2A AC112198.1 CELSR2 PIP4K2B DPYSL4 KDR LAMP3 NTN4 TMEM235 PPFIBP1 BLMH PCDHGB7 PIR DYRK3 LRRC8A PLXNA1 LAMC1 RGS20 MCAM USP31
FZD9 PTGER4P2 F2R FBXO10 A4GALT CDR2L EGFL7 CYP2AC1P PARVB GPR173 MDFI GIPC3 BCORL1 TGFBRAP1 RP11-101E5.7 ZNF609 CDK16 CH17-296N19.1 FOXC2 MFAP2 FZD4 TGFBR2 SNRPEP4 HMGA1P1 NRP2

Transcription factor: ZNF618 (zinc finger protein 618)
